Therapeutic Target Database, clinical trial target

Drugs by highest clinical status
Phase 2: IONIS-TMPRSS6-LRx; Sapablursen
Phase 1: SLN124
Preclinical: ALN-TMP

Function: Serine protease which hydrolyzes a range of proteins including type I collagen, fibronectin and fibrinogen. Can also activate urokinase-type plasminogen activator with low efficiency. May play a specialized role in matrix remodeling processes in liver. Through the cleavage of HJV, a regulator of the expression of the iron absorption-regulating hormone hepicidin/HAMP, plays a role in iron homeostasis.
EC number: EC 3.4.21.-
Class: mRNA target
Synonyms: Matriptase-2
Gene: TMPRSS6
Target: TMPRSS6 messenger RNA (TMPRSS6 mRNA)
